Transcription factor: ZNF552 (zinc finger protein 552)
Species: Homo sapiens
Database: ChEA3 tissue library, pancreas
Content: genes co-expressed with the factor in samples of this tissue

Co-expressed genes (300):
AC131263.1, NECTIN4-AS1, AL365202.1, AC090154.1, AC004824.1, AC004824.2, AC009060.1, AL596220.1, AL023875.1, LHFPL5, TAC4, PCDHGA8, AC007347.1, BAZ2B, ZNF154, RBM25, AC010287.1, RBBP6, RP11-44D5.1, AC005086.2, CTB-159G17.3, HTR3B, EBLN2, OR4A14P, ZNF789,
KMT2A, CHD2, AC004953.1, DNAJB7, BMS1P1, RP11-526A4.1, ZNF814, LINC01347, REL, PRRC2C, RP11-419C5.2, UBE2V1P1, POU5F2, AL132640.1, ZMYM5, RP11-274B21.1, RP11-454F8.2, ZNF827, PLGLB1, ZNF774, CEACAM19, VPS13B, MPV17L, CTD-2583A14.11, AL354828.2,
RP11-792A8.1, FCAR, NCBP3, AL691477.1, ATP9B, LRRFIP1, RPL12P20, AC159540.14, BPTF, SRRM1, PA2G4P4, RP11-82O19.2, C3orf62, SYT2, LA16C-431H6.6, ZC3H12B, EFCAB5, AC093826.1, UBE2Q2P1, LRCH3, NANOGP5, RP11-30B1.1, ZNF587, RP11-347C12.1, AC008074.1,
NPIPB6, GSG1, NPIPB4, AL645728.1, KIF27, AC073657.1, SPATA6L, DMTF1, RPGR, JMJD1C, MTND5P26, AP006285.1, AP006285.2, GJB7, SKINT1L, WFDC11, LDHBP1, INSL6, SHPRH, NPM1P30, DIP2C-AS1, BLOC1S6, SPDYE5, PABPC1P11, ZNF586,
MTND2P2, XPNPEP3, MAK, AC023283.1, AC109486.1, EP400P1, PNN, BCLAF3, ZNF292, SEPTIN7P2, SIMC1, MTCYBP32, POU2F1, CLEC3A, RP11-359I18.1, KLF3P1, AC005077.8, RP11-834C11.7, CHD7, METTL22, RP11-365D9.1, RP11-1023L17.1, RP11-492I2.1, RP11-1277A3.2, SPDYE1,
NUBPL, ZNF233, ZNF326, DNAJC19P5, ANKHD1, TYW5, AAK1, ATXN7, HNRNPA1P68, RP11-56B16.2, RP13-1056D16.2, RP11-548H18.2, ARID4A, AC016549.1, FNBP4, AP000687.1, USP42, PRDM2, LRRC37A3, RP11-453N18.1, ATP6V0E1P2, RP5-1198O20.5, RP11-182I10.1, SLC24A1, LASP1NB,
REV3L, RALGAPA1P1, KMT2E, NUCLEOLINP1, CEP83, RP3-406A7.5, RP11-571F15.2, SLC26A8, SRSF11, YBX1P8, RP11-484D2.3, RP11-644F5.10, RP5-926E3.1, AC007326.1, ORC4, SPRED3, IQCN, ZFC3H1, ZC3H8, ZNF8, BMS1P4, RP11-449H3.3, PPIG, AL353898.1, AL049794.1,
RP11-289A15.1, TMEM52B, MTND5P2, AIG1P1, SETD4, OMG, RLIMP1, USP49, CARINH, HSPBAP1, RP11-927P21.12, SLC71A3P, EFCAB6, FAM106A, BRD10, GTF2IP12, HMGB3P7, IZUMO2, GPR82, C2orf92, AMD1P4, ZNF875, AC006978.6, AC012513.4, TBC1D8B,
NEK5, CENATAC, OCLM, HYAL4, ZNF829, RP5-1041C10.3, RP11-384K6.6, SPDYE16, ZNF382, CTD-2325K12.1, NUTM2HP, ZNF7, AC004980.9, AC073072.1, CCT6A3P, ZNF724, RP11-147I3.1, NDUFS5P1, SPDYE2, HMGN1P8, AF111168.1, TPM3P1, MLANA, YWHAQP5, ZNF713,
SMG1P1, NSRP1, RP11-317F20.2, RP11-764I5.1, ZNF442, CENPC, RP11-201O14.1, RP11-592P9.3, TAS2R63P, AC026248.1, TMEM106A, RP11-1264N5.1, AC073333.1, RP3-449O17.1, MTRNR2L1, WDR73, PPP1R13B, RP11-1109M24.14, PBOV1, PRPF38B, MTND1P11, KMT2C, RPL36AP33, PRSS48, ZNF716,
RP11-174N3.4, SLC22A9, ZNF791, RP11-333E13.4, BTBD18, RSKR, RPL7P49, MTND4P32, SERBP1P3, FAM227A, CATSPER2, AC092933.4, AP000662.9, RP11-1174L13.2, GAPDHP49, MTND5P15, NPIPA7, DAO, IFT54, RP11-713H12.2, MTND4P14, CTB-167G5.6, ZNF587B, RP11-229P13.2, RNF32,
NKTR, ATXN2, HMGB1P23, MTND5P14, RP11-367O10.1, MSH5, SLFN12L, MFSD1P1, SPEN, LRP2BP, ZNF383, VN1R1, MTND4P10, CENPUP2, CTC-281F24.3, MTATP6P11, RP13-198D9.4, AC107081.1, RP11-697N18.2, RAB11FIP1P1, RP11-322D14.1, MTCO3P2, TSPAN19, RP11-504P24.3, AL353662.1
